microRNA set: Carbohydrate digestion and absorption
Species: Mus musculus
Database: miEAA, KEGG mature

microRNAs (84):
mmu-let-7b-5p, mmu-miR-101a-3p, mmu-miR-103-3p, mmu-miR-124-3p, mmu-miR-126a-3p, mmu-miR-136-5p, mmu-miR-149-5p, mmu-miR-150-5p, mmu-miR-155-5p, mmu-miR-15a-5p, mmu-miR-17-5p, mmu-miR-181a-5p, mmu-miR-181b-5p, mmu-miR-182-5p, mmu-miR-185-5p, mmu-miR-190a-5p, mmu-miR-1969, mmu-miR-199a-3p, mmu-miR-19b-3p, mmu-miR-1b-5p, mmu-miR-203-3p, mmu-miR-208a-5p, mmu-miR-214-3p, mmu-miR-223-3p, mmu-miR-24-3p,
mmu-miR-26a-5p, mmu-miR-297a-5p, mmu-miR-297b-3p, mmu-miR-29b-1-5p, mmu-miR-29b-3p, mmu-miR-29c-3p, mmu-miR-3065-5p, mmu-miR-3073a-5p, mmu-miR-3095-5p, mmu-miR-30e-5p, mmu-miR-324-3p, mmu-miR-329-3p, mmu-miR-340-5p, mmu-miR-342-5p, mmu-miR-344f-3p, mmu-miR-3473a, mmu-miR-362-3p, mmu-miR-362-5p, mmu-miR-381-3p, mmu-miR-384-3p, mmu-miR-425-5p, mmu-miR-451a, mmu-miR-466a-3p, mmu-miR-466b-3p, mmu-miR-466c-3p,
mmu-miR-466d-3p, mmu-miR-466d-5p, mmu-miR-466e-3p, mmu-miR-466f-3p, mmu-miR-466i-3p, mmu-miR-466i-5p, mmu-miR-466k, mmu-miR-466l-3p, mmu-miR-466l-5p, mmu-miR-466m-3p, mmu-miR-466n-3p, mmu-miR-466o-3p, mmu-miR-466p-3p, mmu-miR-467f, mmu-miR-467g, mmu-miR-470-5p, mmu-miR-5101, mmu-miR-5125, mmu-miR-539-3p, mmu-miR-541-5p, mmu-miR-669b-5p, mmu-miR-669f-3p, mmu-miR-686, mmu-miR-692, mmu-miR-709,
mmu-miR-712-5p, mmu-miR-7a-1-3p, mmu-miR-7a-2-3p, mmu-miR-7b-5p, mmu-miR-873a-5p, mmu-miR-876-5p, mmu-miR-878-5p, mmu-miR-882, mmu-miR-9-5p
